# Focal dystonia

Organism: Homo sapiens
Source: Human Phenotype Ontology gene annotations

A type of dystonia that is localized to a specific part of the body.

Genes with this phenotype in their diseases (19):
- TSPOAP1 (TSPO associated protein 1): dystonia 22, adult-onset (OMIM:620456, 1/1); Autosomal recessive dopa-responsive dystonia (ORPHA:101150, frequent)
- ALDH18A1 (aldehyde dehydrogenase 18 family member A1): Autosomal dominant spastic paraplegia type 9B (ORPHA:447757, occasional)
- PANK2 (pantothenate kinase 2): Atypical pantothenate kinase-associated neurodegeneration (ORPHA:216873, frequent)
- TAF1 (TATA-box binding protein associated factor 1): X-linked dystonia-parkinsonism (ORPHA:53351, frequent)
- TH (tyrosine hydroxylase): Autosomal recessive dopa-responsive dystonia (ORPHA:101150, frequent)
- NR4A2 (nuclear receptor subfamily 4 group A member 2): Autosomal dominant dopa-responsive dystonia (ORPHA:98808, frequent)
- GCH1 (GTP cyclohydrolase 1): Autosomal dominant dopa-responsive dystonia (ORPHA:98808, frequent)
- IMPDH2 (inosine monophosphate dehydrogenase 2): Autosomal dominant dopa-responsive dystonia (ORPHA:98808, frequent)
- COL6A3 (collagen type VI alpha 3 chain): Primary dystonia, DYT27 type (ORPHA:464440, frequent)
- TIMM8A (translocase of inner mitochondrial membrane 8A): Mohr-Tranebjaerg syndrome (ORPHA:52368, occasional)
- PRKN (parkin RBR E3 ubiquitin protein ligase): autosomal recessive juvenile Parkinson disease 2 (OMIM:600116, 1/3)
- MAPT (microtubule associated protein tau): Progressive supranuclear palsy-corticobasal syndrome (ORPHA:240103, very frequent)
- GNAL (G protein subunit alpha L): Autosomal dominant focal dystonia, DYT25 type (ORPHA:329466, very frequent)
- ARX (aristaless related homeobox): Partington syndrome (OMIM:309510, 21/34)
- FTL (ferritin light chain): Neuroferritinopathy (ORPHA:157846, frequent)
- PRKCG (protein kinase C gamma): spinocerebellar ataxia type 14 (OMIM:605361)
- HEXB (hexosaminidase subunit beta): Sandhoff disease, adult form (ORPHA:309169, occasional)
- PLA2G6 (phospholipase A2 group VI): PLA2G6-related neurodegeneration, adult-onset (ORPHA:199351, frequent)
- CIZ1 (CDKN1A interacting zinc finger protein 1): Adult-onset cervical dystonia, DYT23 type (ORPHA:420492, frequent)

Further genes annotated to more specific terms (140):
- TRPV4 (transient receptor potential cation channel subfamily V member 4)
- PRKRA (protein activator of interferon induced protein kinase EIF2AK2)
- CP (ceruloplasmin)
- PGBD5 (piggyBac transposable element derived 5)
- TOR1A (torsin family 1 member A)
- COL12A1 (collagen type XII alpha 1 chain)
- ZNF142 (zinc finger protein 142)
- TBC1D24 (TBC1 domain family member 24)
- KCNC3 (potassium voltage-gated channel subfamily C member 3)
- ATP5F1B (ATP synthase F1 subunit beta)
- SPTLC2 (serine palmitoyltransferase long chain base subunit 2)
- COASY (Coenzyme A synthase)
- STARD7 (StAR related lipid transfer domain containing 7)
- SLC19A3 (solute carrier family 19 member 3)
- TUBB4A (tubulin beta 4A class IVa)
- SLC6A3 (solute carrier family 6 member 3)
- PNKD (PNKD metallo-beta-lactamase domain containing)
- ATP1A3 (ATPase Na+/K+ transporting subunit alpha 3)
- FGFR2 (fibroblast growth factor receptor 2)
- GDAP2 (ganglioside induced differentiation associated protein 2)
- KDM6B (lysine demethylase 6B)
- SGCE (sarcoglycan epsilon)
- VAC14 (VAC14 component of PIKFYVE complex)
- HK1 (hexokinase 1)
- CYP1B1 (cytochrome P450 family 1 subfamily B member 1)
- COX18 (cytochrome c oxidase assembly factor COX18)
- NGLY1 (N-glycanase 1)
- LTBP2 (latent transforming growth factor beta binding protein 2)
- FUS (FUS DNA/RNA binding protein)
- ATP13A2 (ATPase cation transporting 13A2)
- UGGT1 (UDP-glucose glycoprotein glucosyltransferase 1)
- UBQLN2 (ubiquilin 2)
- FOXP2 (forkhead box P2)
- COLEC11 (collectin subfamily member 11)
- DRD5 (dopamine receptor D5)
- GNA11 (G protein subunit alpha 11)
- AFG3L2 (AFG3 like matrix AAA peptidase subunit 2)
- MAFB (MAF bZIP transcription factor B)
- HINT1 (histidine triad nucleotide binding protein 1)
- PRRT2 (proline rich transmembrane protein 2)
- PRKAR1B (protein kinase cAMP-dependent type I regulatory subunit beta)
- PHLDB1 (pleckstrin homology like domain family B member 1)
- ERLIN1 (ER lipid raft associated 1)
- AOPEP (aminopeptidase O (putative))
- MYOC (myocilin)
- KCNA1 (potassium voltage-gated channel subfamily A member 1)
- GNE (glucosamine (UDP-N-acetyl)-2-epimerase/N-acetylmannosamine kinase)
- THAP1 (THAP domain containing 1)
- SCN8A (sodium voltage-gated channel alpha subunit 8)
- RAB3A (RAB3A, member RAS oncogene family)
- RNU2-2 (RNA, U2 small nuclear 2)
- REEP1 (receptor accessory protein 1)
- FGFR3 (fibroblast growth factor receptor 3)
- SYNGAP1 (synaptic Ras GTPase activating protein 1)
- KIF1C (kinesin family member 1C)
- TEK (TEK receptor tyrosine kinase)
- PHOX2A (paired like homeobox 2A)
- MYF5 (myogenic factor 5)
- KCNN2 (potassium calcium-activated channel subfamily N member 2)
- PARK7 (Parkinsonism associated deglycase)
- PRDX3 (peroxiredoxin 3)
- CPLX1 (complexin 1)
- KCNK3 (potassium two pore domain channel subfamily K member 3)
- DCAF17 (DDB1 and CUL4 associated factor 17)
- VPS13D (vacuolar protein sorting 13 homolog D)
- SALL4 (spalt like transcription factor 4)
- TMEM151A (transmembrane protein 151A)
- POLR1A (RNA polymerase I subunit A)
- GNAS (GNAS complex locus)
- POLR1C (RNA polymerase I and III subunit C)
- ANO3 (anoctamin 3)
- SORD (sorbitol dehydrogenase)
- TUBB3 (tubulin beta 3 class III)
- COX20 (cytochrome c oxidase assembly factor COX20)
- SPG11 (SPG11 vesicle trafficking associated, spatacsin)
- TGFB2 (transforming growth factor beta 2)
- DDC (dopa decarboxylase)
- TUBA1A (tubulin alpha 1a)
- COL25A1 (collagen type XXV alpha 1 chain)
- TARDBP (TAR DNA binding protein)
- NDUFA6 (NADH:ubiquinone oxidoreductase subunit A6)
- ATP5MC3 (ATP synthase membrane subunit c locus 3)
- PLP1 (proteolipid protein 1)
- SPTBN1 (spectrin beta, non-erythrocytic 1)
- FLI1 (Fli-1 proto-oncogene, ETS transcription factor)
- KCNJ10 (potassium inwardly rectifying channel subfamily J member 10)
- SYNE1 (spectrin repeat containing nuclear envelope protein 1)
- ROBO3 (roundabout guidance receptor 3)
- SPTLC1 (serine palmitoyltransferase long chain base subunit 1)
- SUPT16H (SPT16 homolog, facilitates chromatin remodeling subunit)
- TACSTD2 (tumor associated calcium signal transducer 2)
- TWIST1 (twist family bHLH transcription factor 1)
- CHN1 (chimerin 1)
- KIF21A (kinesin family member 21A)
- HSPG2 (heparan sulfate proteoglycan 2)
- SOX10 (SRY-box transcription factor 10)
- C19orf12 (chromosome 19 open reading frame 12)
- COL6A1 (collagen type VI alpha 1 chain)
- RNF170 (ring finger protein 170)
- SLC39A14 (solute carrier family 39 member 14)
- DONSON (DNA replication fork stabilization factor DONSON)
- KCTD17 (potassium channel tetramerization domain containing 17)
- TBP (TATA-box binding protein)
- TCOF1 (treacle ribosome biogenesis factor 1)
- ALG9 (ALG9 alpha-1,2-mannosyltransferase)
- CACNA1A (calcium voltage-gated channel subunit alpha1 A)
- COL6A2 (collagen type VI alpha 2 chain)
- GRIK2 (glutamate ionotropic receptor kainate type subunit 2)
- STX16 (syntaxin 16)
- CHD8 (chromodomain helicase DNA binding protein 8)
- KMT2B (lysine methyltransferase 2B)
- ATN1 (atrophin 1)
- POLR1B (RNA polymerase I subunit B)
- UBAP2L (ubiquitin associated protein 2 like)
- VPS16 (VPS16 core subunit of CORVET and HOPS complexes)
- PCGF2 (polycomb group ring finger 2)
- TRMT2B (tRNA methyltransferase 2B)
- VPS13A (vacuolar protein sorting 13 homolog A)
- ITGA7 (integrin subunit alpha 7)
- AARS1 (alanyl-tRNA synthetase 1)
- CEP85L (centrosomal protein 85L)
- VPS11 (VPS11 core subunit of CORVET and HOPS complexes)
- DRD2 (dopamine receptor D2)
- NAXE (NAD(P)HX epimerase)
- SCP2 (sterol carrier protein 2)
- TRPM3 (transient receptor potential cation channel subfamily M member 3)
- TUBB2B (tubulin beta 2B class IIb)
- TGM6 (transglutaminase 6)
- ACTA1 (actin alpha 1, skeletal muscle)
- B3GALT6 (beta-1,3-galactosyltransferase 6)
- ALS2 (alsin Rho guanine nucleotide exchange factor ALS2)
- HPCA (hippocalcin)
- NKX6-2 (NK6 homeobox 2)
- POLR1D (RNA polymerase I and III subunit D)
- CASR (calcium sensing receptor)
- MECR (mitochondrial trans-2-enoyl-CoA reductase)
- NAA10 (N-alpha-acetyltransferase 10, NatA catalytic subunit)
- NEK9 (NIMA related kinase 9)
- SIGMAR1 (sigma receptor chaperone 1)
- CDK10 (cyclin dependent kinase 10)

Identifier: HP:0004373
Parent terms: is a Dystonia
Child terms with annotated genes: Writer's cramp (24); Laryngeal dystonia (15); Craniofacial dystonia (139)
